Phenotype: Periostitis
Organism: Homo sapiens
Source: Human Phenotype Ontology gene annotations
Inflammation of the periosteum
Identifier: HP:0040165
Synonyms: Periostalgia
Parent terms: is a Abnormal periosteum morphology

Genes with this phenotype in their diseases (1):
- IL1RN (interleukin 1 receptor antagonist): sterile multifocal osteomyelitis with periostitis and pustulosis (OMIM:612852)
